Organism: Aspergillus nidulans FGSC A4
Source: Gene Ontology annotations
Aspect: cellular component
Evidence codes: IEA electronic annotation

Genes annotated directly (1):
- sec24: is active in, IEA

GO term: equatorial cell cortex
The region of the cell cortex in a mitotically dividing cell that flanks the central spindle and corresponds to the site of actomyosin ring formation that results in cleavage furrow formation and ingression.
Identifier: GO:1990753
Parent terms: is a cell cortex region; part of cell division site
